microRNA set: regulation of protein oligomerization
Species: Homo sapiens
Database: miEAA, miRPathDB GO Biological process mature

microRNAs (11):
hsa-miR-125b-1-3p, hsa-miR-140-5p, hsa-miR-200b-3p, hsa-miR-200c-3p, hsa-miR-214-3p, hsa-miR-29b-3p, hsa-miR-34a-5p, hsa-miR-3617-5p, hsa-miR-429, hsa-miR-493-3p, hsa-miR-641
